GO term: positive regulation of forebrain neuron differentiation
Species: Sus scrofa
Database: Gene Ontology annotations
Description: Any process that activates or increases the frequency, rate or extent of forebrain neuron differentiation.
Identifier: GO:2000979
Parent terms: is a positive regulation of neuron differentiation; is a regulation of forebrain neuron differentiation
Regulates: positively regulates forebrain neuron differentiation
Aspect: biological process
Evidence codes: IEA electronic annotation

Genes annotated directly (1):
- PROX1 (prospero homeobox 1): involved in, IEA
